GO term: dol-P-Man:Man(6)GlcNAc(2)-PP-Dol alpha-1,2-mannosyltransferase activity
Species: Mus musculus
Database: Gene Ontology annotations
Description: Catalysis of the reaction: an alpha-D-Man-(1->2)-alpha-D-Man-(1->2)-alpha-D-Man-(1->3)-[alpha-D-Man-(1->3)-alpha-D-Man-(1->6)]-beta-D-Man-(1->4)-beta-D-GlcNAc-(1->4)-alpha-D-GlcNAc-diphospho-di-trans,poly-cis-dolichol + a di-trans,poly-cis-dolichyl beta-D-mannosyl phosphate = an alpha-D-Man-(1->2)-alpha-D-Man-(1->2)-alpha-D-Man-(1->3)-[alpha-D-Man-(1->2)-alpha-D-Man-(1->3)-alpha-D-Man-(1->6)]-beta-D-Man-(1->4)-beta-D-GlcNAc-(1->4)-alpha-D-GlcNAc-diphospho-di-trans,poly-cis-dolichol + a di-trans,poly-cis-dolichyl phosphate + H+.
Identifier: GO:0052926
Parent terms: is a alpha-1,2-mannosyltransferase activity; is a GlcNAc(2)-PP-Dol mannosyltransferase activity
Aspect: molecular function
Evidence codes: IEA electronic annotation; ISO sequence orthology; ISS sequence or structural similarity

Genes annotated directly (1):
- Alg9 (ALG9 alpha-1,2-mannosyltransferase): enables, IEA; ISS; ISO
